Disease: microcephaly and chorioretinopathy 3
Species: Mus musculus
Database: Alliance of Genome Resources disease annotations
Description: A syndrome that is characterized by congenital microcephaly and chorioretinal dysplasia associated with poor vision and nystagmus and has material basis in compound heterozygous mutation in the TUBGCP4 gene.
Identifier: DOID:0080107
Synonyms: AUTOSOMAL RECESSIVE CHORIORETINOPATHY-MICROCEPHALY SYNDROME; MCCRP3; Microcephaly and Chorioretinopathy, Autosomal Recessive, 3; TUBGCP4-RELATED CONDITION; TUBGCP4-RELATED DISORDERS
Parent terms: is a autosomal recessive disease; is a Microcephaly and Chorioretinopathy
Evidence codes: IEA electronic annotation

Associated genes (1):
- Tubgcp4 (tubulin, gamma complex component 4): implicated via orthology, IEA based on TUBGCP4 (Hsa)
